Organism: Homo sapiens
Source: MSigDB 2026.2.Hs, Human Phenotype Ontology

Members (43):
- OCA2 (OCA2 melanosomal transmembrane protein)
- SLC16A2 (solute carrier family 16 member 2)
- GLI2 (GLI family zinc finger 2)
- GLIS3 (GLIS family zinc finger 3)
- KCNJ18 (potassium inwardly rectifying channel subfamily J member 18)
- SCN4A (sodium voltage-gated channel alpha subunit 4)
- ALB (albumin)
- OTX2 (orthodenticle homeobox 2)
- GTPBP2 (GTP binding protein 2)
- IRS4 (insulin receptor substrate 4)
- POU1F1 (POU class 1 homeobox 1)
- TSHB (thyroid stimulating hormone subunit beta)
- CDK4 (cyclin dependent kinase 4)
- TPO (thyroid peroxidase)
- THRA (thyroid hormone receptor alpha)
- NDN (necdin, MAGE family member)
- ALMS1 (ALMS1 centrosome and basal body associated protein)
- DUOX2 (dual oxidase 2)
- IYD (iodotyrosine deiodinase)
- NKX2-5 (NK2 homeobox 5)
- ALG8 (ALG8 alpha-1,3-glucosyltransferase)
- CPE (carboxypeptidase E)
- PAX8 (paired box 8)
- USP9X (ubiquitin specific peptidase 9 X-linked)
- EEFSEC (eukaryotic elongation factor, selenocysteine-tRNA specific)
- HESX1 (HESX homeobox 1)
- MAGEL2 (MAGE family member L2)
- SNRPN (small nuclear ribonucleoprotein polypeptide N)
- MADD (MAP kinase activating death domain)
- TG (thyroglobulin)
- PROP1 (PROP paired-like homeobox 1)
- FOCAD (focadhesin)
- LHX4 (LIM homeobox 4)
- LHX3 (LIM homeobox 3)
- DIO1 (iodothyronine deiodinase 1)
- THRB (thyroid hormone receptor beta)
- TRHR (thyrotropin releasing hormone receptor)
- SECISBP2 (SECIS binding protein 2)
- FOXE1 (forkhead box E1)
- SLC5A5 (solute carrier family 5 member 5)
- TBL1X (transducin beta like 1 X-linked)
- DUOXA2 (dual oxidase maturation factor 2)
- TSHR (thyroid stimulating hormone receptor)

Gene set: HP_ABNORMAL_CIRCULATING_THYROID_HORMONE_CONCENTRATION
Abnormal circulating thyroid hormone concentration. Any deviation from the normal range of the hormones produced by the thyroid gland. [PMID:28932413]
Exact source: HP:0031508
